# GRK4

Organism: Homo sapiens
Source: Harmonizome dataset PhosphoSitePlus Substrates of Kinases
Set type: kinase
Association: substrate-kinase associations from low-throughput or high-throughput phosphoproteomics data
Measurement: association by data aggregation

G protein-coupled receptor kinase 4. This gene encodes a member of the guanine nucleotide-binding protein (G protein)-coupled receptor kinase subfamily of the Ser/Thr protein kinase family. The protein phosphorylates the activated forms of G protein-coupled receptors thus initiating its deactivation. This gene has been linked to both genetic and acquired hypertension. Several transcript variants encoding different isoforms have been found for this gene. [provided by RefSeq, Nov 2013] (NCBI Entrez Gene Database, 2868)

Genes (1):
BDKRB2

Link: http://www.ncbi.nlm.nih.gov/gene/2868
